Organism: Homo sapiens
Source: Rat Genome Database disease ontology annotations
Evidence codes: IAGP association of genotype and phenotype

Genes annotated directly (1):
- VPS45 (vacuolar protein sorting 45 homolog): IAGP from ClinVar; IAGP from OMIM; IAGP from ClinVar PMID:17576681; 5 more

Disease: severe congenital neutropenia 5
A severe congenital neutropenia characterized by neutropenia and neutrophil dysfunction, a lack of response to G-CSF, life-threatening infections, bone marrow fibrosis, and renal extramedullary hematopoiesis that has material basis in homozygous or compound heterozygous mutation in the VPS45 gene on chromosome 1q21.2.
Identifier: DOID:0112132
Synonyms: congenital neutropenia-bone marrow fibrosis-nephromegaly syndrome; congenital neutropenia-myelofibrosis-nephromegaly syndrome; SCN5; severe congenital neutropenia 5, autosomal recessive; VPS45 deficiency
Parent terms: is a severe congenital neutropenia; is a autosomal recessive disease
